Organism: Mus musculus
Source: DoRothEA, low-confidence levels D and E
Confidence scale: A (highest, curated) to E (lowest, predicted from motifs or co-expression)

Confidence E, positive mode of regulation (402):
Man2b2, Gal3st4, Afm, Adh4, Myo1h, Rasa2, Usp47, Scai, Krt25, Sec23b, Tbrg4, 1810030O07Rik, Arhgap11a, Fetub, Klhl12, Hmgb4, Brd8dc, Ksr1, Mgst3, Fgd4, Srgap1, Or5af2, Rbm22, Hoxc12, Tmem106b,
Rufy2, Eri3, Psmb1, Dbn1, Phc2, Spag11b, Mdm4, Nek11, Htr4, Krtap4-6, Fam228a, Ect2, BC055324, Sdccag8, Zfp558, Peg3, Slc38a2, Slitrk2, Metrnl, Aanat, Eef2, Galm, Lzic, Cdh4, Chodl,
Slc41a2, Camta1, Glo1, Plxna2, Dhrs7, Mrrf, Apex2, Nkx2-1, Gys2, H1f4, Tslp, Cntnap4, Or2h2c, Klf4, Kcnj9, Rftn1, Nbeal1, Sft2d2, Prkcz, Or8s16, Ascc1, Il23r, Rasgrf1, Oxct2a, Spry1,
Cfap206, Atp2b1, Ro60, Or5ak25, Cxadr, Map1s, Scrn1, Sptlc2, Trmt9b, Mpdz, Kcnv1, Map3k4, Gpr19, Ripor2, Mapk4, Yod1, Lmo3, Mon2, Rnf17, Ppp2r5b, Mad2l2, Thtpa, Or5bw2, Faf1, Alkbh3,
Oc90, Lgr4, Pfas, Rab11a, Ctps1, Cobl, Zfhx4, Wdr55, Rufy1, 9130008F23Rik, Or5af1, Pdk2, Dlgap4, Tada2a, Pdzk1ip1, Padi4, Pkd1l2, Smarca2, Arhgef28, Pdss2, Mgst1, Amotl1, Washc2, Ranbp3l, Or6s1,
Bloc1s5, Epb41l4a, Ubr4, Sulf1, Slc2a5, Arhgap32, Actr10, Bicra, Chst8, Or51v8, Phtf2, Hsp90ab1, Mocs1, Tbc1d20, Psd3, Gpr85, Ly6k, Ccdc62, Ccdc39, Nsmce4a, Tln2, B3galt5, Sh3pxd2a, Tgif2lx1, Fyco1,
Nccrp1, Akap6, Erich3, Pdss1, Pqbp1, Ece1, Rpl32, Tnks, Arhgap10, Ppp2r3a, Mettl8, Ankdd1a, Nxf3, Fn1, Or52b6, Mdga2, Slc35a1, Cga, Cep128, Dab1, Erg, Stam, Nlrp6, Pdgfc, Nlgn2,
Itih4, Rgs12, Parp11, Arpin, Ankar, A4gnt, Rapgef4, Plac8, Rp9, Clasp1, P2rx3, Sh2b1, Lox, Cacnb2, Taok2, Gstcd, Cse1l, Lrriq3, Zw10, Uty, Dnah3, Scn11a, Otub2, Slc35b1, Arhgap42,
Qtman, S100a4, Gabra3, Aknad1, 4921504E06Rik, Crispld1, Baz2b, Ammecr1, Satb1, Foxp2, Or51s1, Ppig, Gpx8, Tspan33, Fscn1, Phaf1, Camk2g, Trim21, Reps1, Lamp2, Esr1, Il22ra2, Smarca4, Slc4a2, Rnf111,
Slc17a4, Heg1, Mtmr11, Tiprl, Wfdc2, Slc24a4, Mllt10, Tmprss11e, Ubr3, Tbx19, Psme3ip1, Eif4e, Tbc1d8b, Sec23ip, Swt1, 4833439L19Rik, Hnf1b, Islr2, Inpp4b, Brwd1, Rgs10, Adgrf1, Zbtb8a, Tnrc6c, Btla,
Mapk8ip1, Trappc13, Adgra3, Hdhd5, Krtap4-8, Crls1, Pappa2, 5730455P16Rik, Gsn, Gdf10, S100a2, Cdkn3, Ttn, Rabl6, Mia2, Tyw1, Sox6, Ube2o, Map4k4, Dym, Ipo8, Serp1, Slc26a7, Banf2, Macf1,
Pcnx1, Tgif2lx2, Stard13, Ntmt1, Pcolce2, Cemip2, Focad, Lonrf1, Hps4, Lhfpl1, Cxcl14, Dock9, Tmem232, Mib2, Pdia3, Or5ak23, Esf1, Cyfip2, Etl4, Trim72, Tbpl1, Slc30a8, Mpp7, Pkib, Or2h1,
Suv39h1, Angptl8, Sytl5, Oxct2b, Lcp1, Ctss, AB124611, N4bp2l1, Dhrs3, Ddc, Brd8, Krtap8-1, Lbx1, Ssbp1, Ghr, Gtf2e2, Mbp, Or2h1b, Or5ak24, Or9e1, Krtap4-9, Negr1, Rp1l1, Ly75, D7Ertd443e,
Mcts1, Gria1, Itga4, Hcrtr1, Veph1, Abhd3, Tpte, Cspp1, Aqp2, Csrp3, Lrch1, Tram2, Phip, Ucn2, Slc5a12, Fam135a, Nisch, Cdhr1, Wasf1, Rdh13, Pogz, Pde4b, Dpp10, Pld1, Spink13,
Alx3, Cage1, Cdh18, Itgam, Pum1, Tmem89, Kdm1b, Ston2, Trpm7, Hnrnpr, Fer1l5, Zbtb44, Elavl4, Rmp64, Cpsf4, Rogdi, Marchf7, Vwa3a, Myl6b, Trp53bp2, Tacc2, Bscl2, Ces5a, Dhx16, Ccr2,
Caprin2, Rin2, Ccdc180, Ryr2, Nefl, Me2, Klhl20, Kif11, Poglut3, Gabrr1, Or2h2b, Nipal2, Afap1l1, Zfr2, Hnmt, Canx, Btk, Tnrc6a, Sp110, Napb, Ppp1ca, Glis1, Cpne4, Or5b99, Or51v14,
Uchl5, Stmn1

Transcription factor: Pou6f2 (POU domain, class 6, transcription factor 2)
